positive regulation of receptor internalization
Bos taurus, Gene Ontology annotations

Any process that activates or increases the frequency, rate or extent of receptor internalization.

Identifier: GO:0002092
Synonyms: up regulation of receptor internalization; up-regulation of receptor internalization; upregulation of receptor internalization
Parent terms: is a regulation of receptor internalization; is a positive regulation of receptor-mediated endocytosis
Regulates: positively regulates receptor internalization
Child terms with annotated genes: positive regulation of G protein-coupled receptor internalization (1)
Aspect: biological process
Evidence codes: IBA biological aspect of ancestor; IEA electronic annotation; ISS sequence or structural similarity

Genes annotated directly (5):
- ARRB1 (arrestin beta 1): involved in, ISS
- ARRB2 (arrestin beta 2): involved in, IEA; ISS
- ATAD1 (ATPase family AAA domain containing 1): involved in, ISS
- CD63 (CD63 molecule): involved in, ISS
- PICK1 (protein interacting with PRKCA 1): involved in, ISS; IBA

Genes annotated directly: involved in, IEA (7):
ANGPT1 GREM1 MAGI2 PLCG2 SELE SYK TBC1D5

Further genes annotated to more specific terms (1):
APLN
